# PD226335

Organism: Homo sapiens
Source: Probes & Drugs

Targets (10):
- ALDH1A1 (aldehyde dehydrogenase 1 family member A1): biochemical pActivity 4.42
- HPGD (15-hydroxyprostaglandin dehydrogenase): biochemical pActivity 4.5
- KDM4E (lysine demethylase 4E): biochemical pActivity 4.5
- LMNA (lamin A/C): biochemical pActivity 4.9
- MAPT (microtubule associated protein tau): biochemical pActivity 5.0
- MCL1 (MCL1 apoptosis regulator, BCL2 family member): biochemical pActivity 5.71
- NPC1 (NPC intracellular cholesterol transporter 1): biochemical pActivity 6.25
- POLB (DNA polymerase beta): biochemical pActivity 4.75
- RAB9A (RAB9A, member RAS oncogene family): biochemical pActivity 6.5
- RORC (RAR related orphan receptor C): biochemical pActivity 4.5
